neurodevelopmental disorder with dysmorphic facies, absent speech and ambulation, and brain abnormalities
Homo sapiens, GenCC gene-disease validity submissions

Identifier: MONDO:0975874

Genes (1):
- CHASERR (CHD2 adjacent suppressive regulatory RNA): strong (autosomal dominant, PanelApp Australia) PMID:39442041
